SLA2 (Homo sapiens): relations recorded in curated interaction databases

SLA2 interacts with ADGRG2 (HPRD) [PMID 15174051]; ADRA1B (HPRD) [PMID 15174051]; AGA (HPRD) [PMID 15174051]; AHSG (HPRD) [PMID 15174051]; ALB (IntAct/BioGRID/HPRD) [PMID 15174051]; AMPD3 (HPRD) [PMID 15174051]; AP1M1 (HPRD) [PMID 15174051]; AP4E1 (HPRD) [PMID 15174051]; APOA1 (HPRD) [PMID 15174051]; APOA2 (HPRD) [PMID 15174051]; APOA4 (HPRD) [PMID 15174051]; APOC1 (HPRD) [PMID 15174051]; APOC2 (HPRD) [PMID 15174051]; APOC3 (HPRD) [PMID 15174051]; APOE (HPRD) [PMID 15174051]; ATM (HPRD) [PMID 15174051]; BBC3 (HPRD) [PMID 15174051]; BCR (BioGRID) [PMID 33961781]; CABLES1 (HPRD) [PMID 15174051]; CAMTA1 (HPRD) [PMID 15174051]; CBL (BioGRID/HPRD) [PMID 11696592, 11891219, 12024036, 12527895, 16623714, 17353186 and 2 more]; CD247 (BioGRID/HPRD) [PMID 11891219]; CDC45 (HPRD) [PMID 15174051]; CDCP1 (HPRD) [PMID 15174051]; CEP44 (HPRD) [PMID 15174051].
SLA2 interacts with CFB (HPRD) [PMID 15174051]; CFD (HPRD) [PMID 15174051]; CFH (HPRD) [PMID 15174051]; CHKB (HPRD) [PMID 15174051]; CLCA2 (HPRD) [PMID 15174051]; CNOT1 (HPRD) [PMID 15174051]; CRB1 (HPRD) [PMID 15174051]; CROT (HPRD) [PMID 15174051]; CSF1 (BioGRID) [PMID 17353186]; CST3 (HPRD) [PMID 15174051]; CTSL (HPRD) [PMID 15174051]; DCAF10 (BioGRID) [PMID 33961781]; DCD (HPRD) [PMID 15174051]; DERL1 (HPRD) [PMID 15174051]; DGKG (HPRD) [PMID 15174051]; DICER1 (HPRD) [PMID 15174051]; DMD (HPRD) [PMID 15174051]; EGFR (IntAct/BioGRID) [PMID 22973453, 24658140, 25402006, 31980649]; EPHA4 (BioGRID) [PMID 33617900]; ERBB2 (IntAct/BioGRID) [PMID 16273093, 22973453]; ERBB3 (BioGRID) [PMID 22973453]; ERBB4 (BioGRID) [PMID 22973453]; F2 (HPRD) [PMID 15174051]; F7 (HPRD) [PMID 15174051]; FGA (HPRD) [PMID 15174051].
SLA2 interacts with FN1 (HPRD) [PMID 15174051]; GAB1 (IntAct/BioGRID) [PMID 24728074]; GABBR1 (HPRD) [PMID 15174051]; GARIN5B (HPRD) [PMID 15174051]; GCN1 (HPRD) [PMID 15174051]; GFAP (HPRD) [PMID 15174051]; GJC2 (HPRD) [PMID 15174051]; GRAP2 (HPRD) [PMID 15174051]; GSN (HPRD) [PMID 15174051]; HP (HPRD) [PMID 15174051]; HPX (HPRD) [PMID 15174051]; IGDCC4 (HPRD) [PMID 15174051]; IGHG1 (HPRD) [PMID 15174051]; IGKC (HPRD) [PMID 15174051]; ITGA2 (HPRD) [PMID 15174051]; ITGB5 (HPRD) [PMID 15174051]; ITIH1 (HPRD) [PMID 15174051]; JARID2 (HPRD) [PMID 15174051]; KCNMA1 (HPRD) [PMID 15174051]; KIT (IntAct/BioGRID) [PMID 24728074]; KLK3 (HPRD) [PMID 15174051]; KRT1 (HPRD) [PMID 15174051]; KRT10 (HPRD) [PMID 15174051]; KRT13 (HPRD) [PMID 15174051]; KRT14 (HPRD) [PMID 15174051].
SLA2 interacts with KRT16 (HPRD) [PMID 15174051]; KRT5 (HPRD) [PMID 15174051]; KRT6A (HPRD) [PMID 15174051]; KRT6B (HPRD) [PMID 15174051]; KRT9 (HPRD) [PMID 15174051]; LAMC2 (BioGRID) [PMID 17353186]; LAT (HPRD) [PMID 15174051]; LDB3 (HPRD) [PMID 15174051]; MACIR (BioGRID) [PMID 33961781]; MAP1LC3A (IntAct/BioGRID) [PMID 35044719]; MET (IntAct/BioGRID) [PMID 24728074]; MIA2 (HPRD) [PMID 15174051]; MYL4 (HPRD) [PMID 15174051]; NCOA3 (HPRD) [PMID 15174051]; NLRC4 (HPRD) [PMID 15174051]; NPHS1 (HPRD) [PMID 15174051]; OBSL1 (HPRD) [PMID 15174051]; OR2T6 (HPRD) [PMID 15174051]; OR3A2 (HPRD) [PMID 15174051]; OR8D2 (HPRD) [PMID 15174051]; PALB2 (HPRD) [PMID 15174051]; PCDH1 (HPRD) [PMID 15174051]; PCED1B (HPRD) [PMID 15174051]; PDE4B (HPRD) [PMID 15174051]; PDZRN4 (HPRD) [PMID 15174051].
SLA2 interacts with PEG3 (HPRD) [PMID 15174051]; PF4V1 (HPRD) [PMID 15174051]; PLA2G4F (HPRD) [PMID 15174051]; PLAG1 (HPRD) [PMID 15174051]; POU6F2 (HPRD) [PMID 15174051]; PPBP (HPRD) [PMID 15174051]; PRG4 (HPRD) [PMID 15174051]; PRKAA2 (IntAct/BioGRID) [PMID 32296183]; PRSS3 (HPRD) [PMID 15174051]; QTRT2 (HPRD) [PMID 15174051]; RANBP2 (HPRD) [PMID 15174051]; RANBP3 (HPRD) [PMID 15174051]; RESF1 (HPRD) [PMID 15174051]; RLF (HPRD) [PMID 15174051]; RPSA2 (BioGRID) [PMID 33961781]; RYR2 (HPRD) [PMID 15174051]; SACS (HPRD) [PMID 15174051]; SCAF1 (HPRD) [PMID 15174051]; SCN5A (HPRD) [PMID 15174051]; SEC61B (HPRD) [PMID 15174051]; SEMA6C (HPRD) [PMID 15174051]; SERPING1 (HPRD) [PMID 15174051]; SETX (HPRD) [PMID 15174051]; SGO2 (HPRD) [PMID 15174051]; SH3BP5 (HPRD) [PMID 15174051].
SLA2 interacts with SLC1A5 (HPRD) [PMID 15174051]; SLC25A13 (HPRD) [PMID 15174051]; SLC9A8 (HPRD) [PMID 15174051]; SMURF2 (BIND) [PMID 15761153]; SORBS3 (HPRD) [PMID 15174051]; SPAST (HPRD) [PMID 15174051]; SPATA31A7 (HPRD) [PMID 15174051]; ST13 (HPRD) [PMID 15174051]; TARBP1 (BioGRID) [PMID 33961781]; THRAP3 (HPRD) [PMID 15174051]; TIAM1 (HPRD) [PMID 15174051]; TLN2 (HPRD) [PMID 15174051]; TMEM115 (HPRD) [PMID 15174051]; TRAPPC11 (HPRD) [PMID 15174051]; TSC22D1 (HPRD) [PMID 15174051]; TTN (HPRD) [PMID 15174051]; TTPAL (HPRD) [PMID 15174051]; TTR (HPRD) [PMID 15174051]; UBASH3A (IntAct/BioGRID) [PMID 32296183]; UNC119B (BioGRID) [PMID 33961781]; ZAP70 (BioGRID/HPRD) [PMID 11891219]; ZNF232 (HPRD) [PMID 15174051]; ZNF292 (HPRD) [PMID 15174051].